microRNA set: INPP5B
Species: Homo sapiens
Database: miEAA, NPInter mature

microRNAs (16):
hsa-miR-526b-3p, hsa-miR-942-5p, hsa-miR-759, hsa-miR-765, hsa-miR-4299, hsa-miR-877-3p, hsa-miR-2114-3p, hsa-miR-4297, hsa-miR-1248, hsa-miR-582-3p, hsa-miR-185-3p, hsa-miR-1237-3p, hsa-miR-1253, hsa-miR-3125, hsa-miR-4306, hsa-miR-24-2-5p
